Organism: Rattus norvegicus
Source: Gene Ontology annotations
Aspect: biological process
Evidence codes: ISO sequence orthology

Genes annotated directly (1):
- Kdm2b (lysine demethylase 2B): involved in, ISO

GO term: initiation of neural tube closure
The process in which closure points are established at multiple points and along the neural rostrocaudal axis.
Identifier: GO:0021993
Parent terms: is a morphogenesis of an epithelium; is a embryonic morphogenesis; part of neural tube closure
